membrane attack complex
Sus scrofa, Gene Ontology annotations

A protein complex produced by sequentially activated components of the complement cascade inserted into a target cell membrane and forming a pore leading to cell lysis via ion and water flow.

Identifier: GO:0005579
Synonyms: MAC; TCC; terminal complement complex
Parent terms: is a pore complex; is a plasma membrane protein complex
Aspect: cellular component
Evidence codes: IBA biological aspect of ancestor; IEA electronic annotation; ISS sequence or structural similarity

Genes annotated directly (2):
- C5 (complement C5): part of, IEA; ISS
- C7 (complement C7): part of, IEA; IBA; ISS

Genes annotated directly: part of, IEA; IBA (5):
- C8G (complement C8 gamma chain)
- C9 (complement C9)
- C8A (complement C8 alpha chain)
- C6 (complement C6)
- C8B (complement C8 beta chain)
